Organism: Macaca mulatta
Source: Gene Ontology annotations
Aspect: biological process
Evidence codes: IEA electronic annotation

Genes annotated directly (1):
- FOXB1 (forkhead box B1): involved in, IEA

GO term: mammillary body development
The progression of the mammillary body over time from its initial formation until its mature state. The mammillary body is a protrusion at the posterior end of the hypothalamus that contains hypothalamic nuclei.
Identifier: GO:0021767
Parent terms: is a animal gross anatomical part developmental process; part of diencephalon development; part of limbic system development
Child terms with annotated genes: mammillary axonal complex development (1)
